# vasoactive intestinal polypeptide receptor activity (GO:0004999)

Organism: Homo sapiens
Source: miEAA, GO Annotations indirect mature

microRNAs (12):
hsa-miR-4494, hsa-miR-3940-5p, hsa-miR-1224-3p, hsa-miR-1260a, hsa-miR-6749-3p, hsa-miR-6855-3p, hsa-miR-1260b, hsa-miR-500a-3p, hsa-miR-532-3p, hsa-miR-4499, hsa-miR-4507, hsa-miR-4513
